RNA binding
Arabidopsis thaliana, Gene Ontology annotations

Binding to an RNA molecule or a portion thereof.

Identifier: GO:0003723
Parent terms: is a nucleic acid binding
Child terms with annotated genes: tRNA binding (32); RNA cap binding (10); G-quadruplex RNA binding (3); double-stranded RNA binding (29); single-stranded RNA binding (75); mRNA binding (1223); 7S RNA binding (10); snRNA binding (28); rRNA binding (88); snoRNA binding (24); ribonuclease P RNA binding (2); misfolded RNA binding (2); pre-mRNA binding (26); regulatory RNA binding (16); telomerase RNA binding (4); primary miRNA binding (3); pre-miRNA binding (1)
Aspect: molecular function
Further genes annotated only to more specific terms: 954
Evidence codes: EXP inferred from experiment; IBA biological aspect of ancestor; IDA direct assay; IEA electronic annotation; IMP mutant phenotype; IPI physical interaction; ISS sequence or structural similarity; TAS traceable author statement

Genes annotated directly (103):
- PTAC6 (plastid transcriptionally active 6): enables, IDA PMID:35328480; IBA
- CLPR1 (CLP protease proteolytic subunit 1): enables, IDA PMID:11034340
- SCL33 (SC35-like splicing factor 33): enables, IEA; ISS PMID:10593939
- RPF2 (rna processing factor 2): enables, IDA PMID:20190079
- FIP1[V] (FIP1[V]-like protein): enables, IDA PMID:16282318; IBA
- CRB (chloroplast RNA binding protein): enables, IDA PMID:16633814
- La2 (RNA recognition motif (RRM)-containing protein): enables, IEA; ISS
- RBP45B (RNA-binding (RRM/RBD/RNP motifs) family protein): enables, IDA PMID:21120628; IEA
- AT1G10490 (GNAT acetyltransferase (DUF699)): enables, IDA PMID:37073130
- AtRZ-1c (RNA-binding (RRM/RBD/RNP motifs) family protein with retrovirus zinc finger-like domain-containing protein): enables, IDA PMID:26721863; IEA
- PUM2 (pumilio 2): enables, IDA PMID:20214804; IEA
- GR-RBP2 (glycine-rich RNA-binding protein 2): enables, IDA PMID:11972043; IDA PMID:16207746; IEA
- AtPOT1a (Nucleic acid-binding, OB-fold-like protein): enables, IDA PMID:27651456
- AT1G74120 (Mitochondrial transcription termination factor family protein): enables, IDA PMID:25402171
- LSM1A (Small nuclear ribonucleoprotein family protein): enables, IDA PMID:26764377; IEA
- DDL (SMAD/FHA domain-containing protein): enables, IMP PMID:18632581
- EMB25 (DEAD/DEAH box helicase): enables, IDA PMID:26147377
- EMB1270 (Pentatricopeptide repeat (PPR) superfamily protein): enables, IDA PMID:34427970
- ROS3 (RNA-binding (RRM/RBD/RNP motifs) family protein): enables, IDA PMID:18815596; IEA
- TFL2 (uncharacterized protein): enables, IPI with AT5G00580 PMID:35150931
- MOS2 (D111/G-patch domain-containing protein): enables, ISS PMID:16271871
- ATAB2 (RNA binding protein): enables, IDA PMID:17139246; IEA
- GR-RBP5 (glycine-rich RNA-binding protein 5): enables, IDA PMID:11972043; IEA
- RBP31 (31-kDa RNA binding protein): enables, IDA PMID:23110894; TAS PMID:7894017; IEA; ISS PMID:7972518
- AT3G46610 (Pentatricopeptide repeat (PPR-like) superfamily protein): enables, IDA PMID:29891689; IDA PMID:30844105
- HSP60 (heat shock protein 60): enables, IPI with ccmFC PMID:30289547
- GR-RBP3 (glycine-rich RNA-binding protein 3): enables, IDA PMID:11972043; IEA
- PAC (pale cress protein (PAC)): enables, IDA PMID:28805278
- APO2 (APO RNA-binding protein (DUF794)): enables, IDA PMID:41560566; IEA; IBA
- PNM1 (Pentatricopeptide repeat (PPR) superfamily protein): enables, IDA PMID:21297037
- AT3G22660 (rRNA processing protein-like protein): enables, IDA PMID:26163696; IBA
- Tudor2 (TUDOR-SN protein 2): enables, TAS PMID:20484005; IDA PMID:25205572
- AT3G12130 (KH domain-containing protein / zinc finger (CCCH type) family protein): enables, IDA PMID:29076025; IEA
- CP29 (chloroplast RNA-binding protein 29): enables, IDA PMID:23110894; IEA; ISS PMID:7894017
- PSRP2 (RNA-binding (RRM/RBD/RNP motifs) family protein): enables, IDA PMID:24220572; IEA
- PUM23 (pumilio 23): enables, EXP PMID:29036323; IEA; IBA
- Tudor1 (TUDOR-SN protein 1): enables, TAS PMID:20484005; IDA PMID:25205572
- EMB3123 (PPR containing protein): enables, IDA PMID:22495966; IEA
- pde191 (Mitochondrial transcription termination factor family protein): enables, IDA PMID:26152711
- AT5G06770 (KH domain-containing protein / zinc finger (CCCH type) family protein): enables, IDA PMID:29076025; IEA
- AT4G17620 (glycine-rich protein): enables, IDA PMID:30949699
- THO2 (THO2): enables, IDA PMID:25976549
- FPA (RNA binding protein): enables, IEA; IBA; ISS PMID:11402170
- AT3G20930 (RNA-binding (RRM/RBD/RNP motifs) family protein): enables, IDA PMID:23487777; IEA
- RAP (RAP): enables, IDA PMID:24585838; IBA
- ATCTH (Zinc finger C-x8-C-x5-C-x3-H type family protein): enables, IDA PMID:19897605
- TFIIIA (transcription factor IIIA): enables, IDA PMID:21153748
- GRP4 (glycine-rich RNA-binding protein 4): enables, IDA PMID:11972043; IDA PMID:16207746; IEA
- HEN4 (RNA-binding KH domain-containing protein): enables, IEA; ISS PMID:12530963
- AT5G47210 (Hyaluronan / mRNA binding family): enables, IPI with GAD2 PMID:40478352; IEA
- CYP59 (cyclophilin 59): enables, IDA PMID:16497658; IEA
- HSP60-2 (heat shock protein 60-2): enables, IPI with WTF9 PMID:30289547
- EMF1 (embryonic flower 1 (EMF1)): enables, IDA PMID:18281509
- HUA1 (floral homeotic protein (HUA1)): enables, IDA PMID:12530963; ISS PMID:11595801
- LSM1B (Small nuclear ribonucleoprotein family protein): enables, IDA PMID:26764377; IEA
- KTF1 (kow domain-containing transcription factor 1): enables, IDA PMID:19410546
- AT2G44710 (RNA-binding (RRM/RBD/RNP motifs) family protein): enables, IPI with FLC PMID:35731874; IEA
- AT3G22670 (Pentatricopeptide repeat (PPR) superfamily protein): enables, IPI with AGI_LocusCode:ATMG00285 PMID:35269810
- CPSF30 (cleavage and polyadenylation specificity factor 30): enables, IDA PMID:16500995; IDA PMID:17576667; IDA PMID:20214900; IEA
- PUM24 (pumilio 24): enables, IDA PMID:29031033; IEA
- FDM1 (XH/XS domain-containing protein): enables, IDA PMID:22757778
- AT3G57940 (GNAT acetyltransferase (DUF699)): enables, IDA PMID:37073130
- AT2G29210 (splicing factor PWI domain-containing protein): enables, IDA PMID:38511255; IPI with NF-YA10 PMID:38511255
- emb1692 (Ubiquitin carboxyl-terminal hydrolase family protein): enables, IDA PMID:31447263; IEA; IBA
- WTF1 (Ubiquitin carboxyl-terminal hydrolase family protein): enables, IDA PMID:19251672; IEA; IBA
- STRS2 (DEA(D/H)-box RNA helicase family protein): enables, IDA PMID:18725370; IEA
- SGS3 (XS domain-containing protein / XS zinc finger domain-containing protein-like protein): enables, IDA PMID:36640363; IBA
- MPB2C (movement protein binding protein 2C): enables, IDA PMID:17965274; IBA
- AT1G64370 (filaggrin-like protein): enables, IDA PMID:36273579
- TGH (SWAP (Suppressor-of-White-APricot)/surp domain-containing protein): enables, TAS PMID:16024589; IEA; IBA
- AtPOT1b (Nucleic acid-binding, OB-fold-like protein): enables, IDA PMID:27651456
- AT5G11470 (bromo-adjacent homology (BAH) domain-containing protein): enables, IDA PMID:23934508; IEA; IBA
- AT4G11970 (YTH family protein): enables, IDA PMID:38071803; IEA
- HCF173 (high chlorophyll fluorescence phenotype 173): enables, IPI with psbA PMID:31123048
- STM (KNOX/ELK homeobox transcription factor): enables, IDA PMID:17965274
- APO1 (APO RNA-binding protein (DUF794)): enables, IDA PMID:21421812; IEA; IBA
- PMH1 (putative mitochondrial RNA helicase 1): enables, IDA PMID:18725370; IEA
- CSDP1 (cold shock domain protein 1): enables, IDA PMID:17169986
- WTF9 (Ubiquitin carboxyl-terminal hydrolase family protein): enables, IDA PMID:22060106; IEA; IBA
- AT5G65900 (DEA(D/H)-box RNA helicase family protein): enables, IDA PMID:33751089
- FIB2 (fibrillarin 2): enables, IDA PMID:21785141; IEA; IBA
- CRT1 (compromized recognition of TCV 1): enables, IDA PMID:23250427
- La1 (La protein 1): enables, IDA PMID:17459889; IEA
- AT2G17975 (zinc finger (Ran-binding) family protein): enables, IPI with ABI2 PMID:28174577
- SAD1 (Small nuclear ribonucleoprotein family protein): contributes to, IBA | enables, IEA; ISS PMID:11740939
- AT4G09040 (RNA-binding (RRM/RBD/RNP motifs) family protein): enables, IPI with psbA PMID:31123048; IEA
- FCA (flowering time control protein FCA): enables, IDA PMID:9182761; IEA
- CID12 (CTC-interacting domain 12): enables, IDA PMID:9177318; IEA
- AT3G18680 (Amino acid kinase family protein): enables, IPI with ndhA PMID:30409856
- AT2G35410 (RNA-binding (RRM/RBD/RNP motifs) family protein): enables, IPI with psbA PMID:32192026; IEA
- PTB2 (polypyrimidine tract-binding protein 2): enables, IDA PMID:38578875; IEA
- AT5G58620 (zinc finger (CCCH-type) family protein): enables, IDA PMID:31628867
- AT1G14650 (SWAP (Suppressor-of-White-APricot)/surp domain-containing protein / ubiquitin family protein): enables, IEA; ISS; IBA
- AT3G55470 (Calcium-dependent lipid-binding (CaLB domain) family protein): enables, IDA PMID:29320165; IBA
- GRP7 (cold, circadian rhythm, and rna binding 2): enables, IDA PMID:16207746; IDA PMID:17169986; IEA; ISS PMID:8448367
- RPS19 (ribosomal protein S19): enables, IEA; ISS PMID:8641279
- RIK (RS2-interacting KH protein): enables, TAS PMID:16243907; IEA; IBA
- EMB1586 (P-loop containing nucleoside triphosphate hydrolases superfamily protein): enables, IBA; IEA
- AT3G24730 (mRNA splicing factor, thioredoxin-like U5 snRNP): enables, IDA PMID:41016390
- CP33 (chloroplast RNA-binding protein 33): enables, IDA PMID:27743418; IEA; ISS PMID:7894017
- matK (maturase K): enables, ISS PMID:12527773
- EMB1025 (Pentatricopeptide repeat (PPR) superfamily protein): enables, IDA PMID:36922396
- AT1G12300 (Tetratricopeptide repeat (TPR)-like superfamily protein): enables, IDA PMID:27122350

Genes annotated directly: enables, IEA; IBA (193):
AT1G22830, AT2G22070, AT5G27110, AT3G62870, AT3G03580, AT3G23330, ML2, AT5G04600, AT1G14470, OTP70, AT1G19720, AT5G39350, AT3G05340, PGY1, AT4G12640, AT5G50990, SLG1, APO4, AT1G71490, AT3G26540, ML5, AT3G49142, AT5G12280, AT4G21300, AT1G73530,
DCL4, RPD1, AT1G08360, AT1G71460, DCL3, AT2G04860, AT4G22760, AT5G52850, AT2G42650, RRP4, AT2G36980, AT3G13224, AT3G28660, AT5G04780, AT1G20580, AT1G36240, AT1G77010, ML4, AT4G31070, AT3G53360, AT3G25970, AT2G20450, AT5G16860, AT2G17210, AT3G27700,
DCL1, AT4G15720, AGO4, AT5G22440, NUC-L1, AT1G77940, AGO9, AT1G25360, ECB2, AT2G31290, AT1G72800, OTP84, AT4G32430, AT1G04840, LOI1, NAF1, AT5G44230, AT3G09040, AT5G21030, AT4G27090, ELF9, AT3G13580, CPSF100, LBA1, AGO5,
PDE247, MEF9, AT2G33760, AT2G35030, SmD3, FIB1, MEF8, AT4G16200, AT3G63090, AT5G52490, AT2G43960, RRC1, AT3G22150, AT3G02010, AT5G10800, AT2G03380, AT3G25060, AT5G06520, AT4G39530, AT5G66500, AT4G18520, AT4G19610, AT2G34370, AT1G80930, AT4G19191,
AT1G31790, AT2G46050, AT5G52545, AT4G24320, AT4G19220, TEL2, SUA, NUC-L2, AT4G02840, AT2G41080, AGO10, AT3G13880, AGO3, EER5, AT1G56690, SDE3, AT1G03540, AGO1, AT1G18050, AT1G17640, AT3G58660, LARP6c, AT3G11460, SLO2, AT3G28640,
TEL1, AT1G80750, AT3G15605, DCL2, AGO6, AT1G29710, MEF8S, AT3G13770, MEF7, AT4G20770, AT3G27600, AT2G37020, AT5G20160, AT2G02750, AT3G26630, AT2G27610, RUXF, AT4G02230, AT5G48040, AT1G09410, ML1, LSM6A, AGO7, AT3G16780, APO3,
AT1G06380, AT2G15690, OTP87, emb2386, PGN, AT5G21970, CRR21, PHIP1, AT5G08695, LSM6B, AT5G45790, OTP86, AT1G79120, AT1G06440, AT1G73490, AT1G03510, AT2G40720, AT1G71850, AT3G49130, ML3, RLK902, AT3G07590, MEF29, AT3G52120, AT2G33680,
AT2G44120, AHG11, AT3G47840, AT3G21470, AT5G46840, AT5G54580, AT4G37170, AT2G47610, AT2G37320, CRR2, AT1G14640, AT4G28990, AGO2, AT1G68930, AT1G43980, AT2G01250, AT4G02750, AT5G37570

Genes annotated directly: enables, IEA (609):
AT1G22330, AT5G40490, AT2G36730, OTP81, PAB1, AT2G37310, LARP6a, CFM3B, AT2G25910, AT3G49710, PAB5, PUM20, AT2G39620, AT3G47370, AT4G01030, AT1G14340, AT4G11175, AT5G59600, LARP6b, AT5G06540, EIF3C, ECT5, AT4G36130, AT3G46960, AT1G67950,
smB, AT3G20890, AT2G37220, AT3G23900, AT3G51320, AT1G45100, emb1138, AT1G13410, AT1G06143, AT1G53120, AT5G66470, RS2Z33, AT1G01760, LPA66, AT2G21690, AT1G69350, ECT8, ECT9, PTB1, MEF18, AT3G52660, rps19, ATO, AT4G32175, AT1G60200,
PUM14, AT5G09510, AT1G77170, EMB2763, MEF1, CID10, ALY4, AT5G59950, AT5G07090, AT1G51580, AT1G49015, EMB2261, PFL, RBP-DR1, AT1G76050, AT4G21770, CSTF64, AT2G41060, AT4G12600, AT5G56140, AT5G50940, AT1G51520, AT5G12410, ELF5A-3, AT2G28540,
AT5G54890, TAF15b, AT1G69250, AT4G16030, AT3G63450, AT5G63070, eIF4E3, emb2394, CCR1, AT3G51950, OTP85, EMB2768, FBR12, AT2G17580, AT5G15200, PUM11, AT4G36960, AT1G17630, RBP47C, rps3, RSZ21, AT3G02330, AT2G40290, CID4, AT2G21090,
AT1G71280, AT1G01080, AT1G03457, ECT6, AT5G15270, AT5G46190, AT5G28390, RPS5A, AT1G54310, RBP47A, AT3G13120, AT3G45630, RS40, AT3G08820, MEF20, AT5G23690, PUM21, AT4G39040, AT1G77150, AT1G34160, AT3G14100, PAB4, EIF3K, AT5G55550, MCT2,
Y14, AT3G19440, RS31a, AT5G15340, emb2444, AT5G05640, RNEE/G, AT4G38780, AT4G26650, AT5G40410, AT4G16830, AT2G22100, FLK, AT5G09880, AT1G31920, AT4G18840, U2B'', AT3G27550, SUS2, EMB175, AT4G26990, AT1G21320, UBA1A, PAB6, AT3G45030,
CID13, AT3G08000, AT5G65260, REME1, AT2G47640, EMB2744, AT5G32450, AT3G62840, AT1G09190, AT3G13180, emb1644, AT5G06210, AT1G74400, AT4G08210, RS2Z32, AT5G46460, LOH1, XW6, AT2G18740, UBP1A, AT5G39850, RNS2, LIF2, LSM8, AT3G15930,
AT1G32415, AT5G05720, AT3G48840, AT2G42240, AT1G28690, AT3G25470, AT3G15010, DOT4, AT5G35400, AT1G60000, SR30, AT5G15810, AT4G20920, RARE1, ELF5A-1, AT5G67510, U11/U12-31K, AT3G02320, AT3G16230, AT4G14300, RCF3, AT5G42450, MEF19, BPA1, ECT2,
AT4G14820, AT5G15390, AT5G13230, AT5G59860, AT1G74630, MEF21, RS41, PAPS2, PAPS3, AT3G58590, AT2G30320, PUM5, PRPS20, AT3G62890, AT3G21215, AT2G21350, AT3G15130, AT5G35530, AT5G25080, PUM9, AT4G39952, AT5G51300, CID9, AT3G47120, AT5G03580,
AT4G10110, UBP1B, AT1G30960, GR-RBP6, TAF15, PAB8, MAC5B, SC35, AT5G66520, NAP57, PRH75, AT3G49910, EMB140, EMB3141, BTR1L, RSZ22a, CRS1, AT1G50270, DCP5, AT2G33410, AT3G44785, AT1G60900, PMH2, HEN2, AT3G07250,
AT3G14330, AT4G08940, CFM2, STRS1, PUM4, AT1G53600, EIF3G2, CRR22, AT4G17720, AT5G15300, AT1G59359, SLO1, AT1G23450, AT4G14170, EIF4E, AT5G66010, AT4G35785, AT5G27120, AT5G47620, AT1G31430, AT3G18840, RPS4, CID3, AT1G56345, AT2G05160,
AT1G76940, AtRZ-1b, AT1G20230, AT2G42920, AT5G44320, rpl2, AT2G39260, AT4G33170, PAPS1, AT3G57490, ECT4, SR34, eIFiso4G2, AT3G46020, AT1G58684, AT5G04810, AT1G06960, AT4G22380, eIFiso4G1, AT5G40405, RBP47C', AT3G29230, AT2G22400, AT3G04750, AT1G70200,
ATU2AF35A, RPS5B, DCP2, ATE1, AT1G33680, AT1G71420, EMB2730, PTB3, AT1G34030, PUM16, AT3G49740, PAB2, PAB3, PUM6, AT1G09150, RPS15, AT5G08420, RBP47B, AT5G14580, AT2G24350, GR-RBP1, AT3G01580, AT4G04370, EMB2758, MTR4,
AT2G03270, AT5G43960, AT5G43790, AT5G23535, ECT11, AT5G04210, CRR4, SR34a, TIF3C2, ECT1, AT5G09490, AT4G29750, AT5G10350, AT5G23590, MAC5A, AT5G08305, OTP80, POP4, RS31, AT3G23370, MEF3, CAF2, AT5G58420, AT3G01210, ATU2AF65A,
AT1G60830, AT2G47310, AT3G52260, AT3G51190, AT1G09220, AT2G16940, EMB1789, AT5G03480, AT5G46870, AT1G33470, AT3G61170, RNS3, RSZ22, AT5G02530, AT1G14220, AT4G38020, PUM13, AT5G44500, AT5G14460, PUM15, nPAP, EIF4G, EMB3137, PUM17, PUM1,
AT3G43340, AT5G62300, AT5G54920, AT1G72550, AT3G48835, AT5G55100, AT3G58520, AT3G56330, AT2G17360, PUM10, AGL26, AT5G61970, AT5G35680, AT1G22660, AT1G78260, AT2G19870, AT4G19275, AT2G40660, AT3G05060, SR45, MPC, AT5G60980, AT4G37510, AT1G66260, RPL24,
AT1G14210, AT1G71370, AT2G03110, PUM22, AT1G58983, RBP1, AT2G25355, AT5G59865, AT3G13700, AT3G06950, CBP20, AT4G31200, AT5G48650, AT1G20880, AT5G60170, rps4, PUM19, AT3G09160, PDE312, AT2G43370, ATRBP45C, AT3G06970, AT3G46470, PEP, AT3G50420,
AT2G03640, AT5G41690, AT1G77750, AT2G27790, PUM3, PDE340, AT4G26600, AT5G08510, AT5G09560, MAC5C, PUM7, NCBP, AT1G09660, RPL21C, SCL28, U1-70K, AT2G41840, AT3G53870, AT4G35130, AT2G28480, ECT10, AT4G20030, AT4G16835, AT3G52980, AT5G17930,
SCL30A, AT5G19030, AT4G00420, EIF2 ALPHA, CRR28, AT1G27050, AT2G01510, ABH1, AT4G21065, AT4G15520, AT5G08180, EMB1865, AT3G08620, PABN1, CP31B, NFD1, AT1G14170, U1A, AT3G48830, OTP82, AT4G20980, AT5G47460, AT4G37380, EIF3B-2, AT5G51140,
AT5G56310, AT3G32940, MEF22, AT5G09500, AT3G26782, AT4G13860, AT1G62410, AT4G14050, AT1G64310, AT5G53720, AT4G10070, SVR1, AT3G07810, AT5G09315, AT5G61800, LSM2, AT2G42710, AT4G13650, EMB3113, AT2G25970, AT1G09290, AT1G77680, AT1G13730, RNS1, AT4G15770,
SR34b, AT3G04500, AT3G56550, AT3G47530, TIF3B1, AT4G26370, AT4G13070, AT2G46780, AT3G21100, AT1G22910, AT1G16480, RIF10, AT1G26900, AT2G21440, AT1G20410, RH39, ECT3, CFM3A, OLI2, AT1G09230, AT2G14160, AT1G33350, AT5G12440, U2AF35B, NUFIP,
ATRZ-1A, AT3G14730, AT3G06980, AT5G15750, PUM18, AT3G20730, EIF3A, UBA2A, CAF1, ARP1, AT2G25100, AT2G14870, AT2G27330, AT4G31010, AT2G22600, AT4G16470, AT1G76460, PUM12, AT5G66180, AT2G40780, AT3G04820, AT5G12190, AT1G51530, AT3G16610, DCP5-L,
AT1G06560, CID8, AT4G40000, AT5G19350, AT5G38890, AT3G59980, AT2G07734, AT1G34150, AT3G62499, AT4G18375, AT5G65570, AT2G33435, AT3G13230, AT3G12640, AT4G38010, AT3G10845, CID11, LSP1, AT1G28090, rps7, AT3G22690, AT5G05450, RBP45A, AT1G78910, AT1G76120,
AT1G13190, AT5G43640, AT4G30330, EMB3108, AT2G38610, AT5G19960, AT2G14285, AT4G17520, AT4G17610, EIF3G1, EMB2296, AT1G10330, AT5G11412, AT1G77030, AT1G64880, AT5G55670, AT1G10320, AT2G04520, AT1G29550, PAB7, SR45a, AT2G34400, PUM8, SCL30, AT2G19380,
AT3G24000, AT2G31610, AT3G25150, DRT111, AT2G37510, EMB3126, RPS18C, AT5G53680, AT4G26480

Genes annotated directly: enables, IBA (123):
ABO6, AHG2, AT1G02830, AT1G06720, AT1G10300, AT1G10390, AT1G15470, AT1G16800, AT1G18540, AT1G27900, AT1G29250, AT1G48650, AT1G49590, AT1G50920, AT1G52730, AT1G52930, AT1G54290, AT1G58050, AT1G58060, AT1G59660, AT1G63540, AT1G65780, AT1G65810, AT1G74050, AT1G74060,
AT2G01130, AT2G07110, AT2G07725, AT2G09990, AT2G19120, AT2G30780, AT2G34160, AT2G34357, AT2G35920, AT2G42270, AT2G46290, AT2G47250, AT2G47680, AT2G48000, AT3G01160, AT3G02760, AT3G04230, AT3G05560, AT3G07030, AT3G09630, AT3G15460, AT3G15610, AT3G25430, AT3G26560, AT3G46210,
AT3G48960, AT3G49080, AT3G58700, AT3G62310, AT4G01020, AT4G01310, AT4G05540, AT4G16680, AT4G18465, AT4G25740, AT4G26870, AT4G27130, AT4G30100, AT4G31180, AT4G34140, AT5G02870, AT5G05210, AT5G10370, AT5G18380, AT5G23900, AT5G27330, AT5G27770, AT5G37030, AT5G37140, AT5G37150,
AT5G37160, AT5G45775, AT5G51730, AT5G52090, AT5G52650, AT5G54760, AT5G54940, ATERDJ2A, ATERDJ2B, BBC1, CPSF73-I, DAN1, emb1507, emb2411, EMB2769, EMB3011, ESP3, FAS4, GAF1, HST, HVT1, LARP1a, LARP1c, MAA3, MEE29,
NIH, PDE318, PDE338, PRP40A, PRP40B, PYM, RAE1, RP1, RPL16A, RPL16B, RPL3B, RPS10B, RPS9, RRP41, RRP41L, RTL1, RTL2, RTL3, SE, TRIP-1, XRN2, XRN3, XRN4

Genes annotated directly: enables, ISS (6):
AT5G50780 CRH1 DMS11 AT4G24970 AT5G13130 AT4G36270

Genes annotated directly: contributes to, IBA | enables, IEA (5):
SNRNP-G, LSM3A, AT3G11500, LSM3B, EMB2816
